microRNA set: ANKS1B
Species: Homo sapiens
Database: miEAA, miRTarBase mature

microRNAs (1):
hsa-miR-124-3p
